Organism: Homo sapiens
Source: miEAA, miRPathDB GO Molecular function mature

microRNAs (3):
hsa-miR-208a-3p, hsa-miR-499a-5p, hsa-miR-208b-3p

microRNA set: phosphatidylinositol-345-trisphosphate binding
